Organism: Mus musculus
Source: miEAA, miRTarBase mature

microRNAs (22):
mmu-miR-1188-5p mmu-miR-1194 mmu-miR-139-5p mmu-miR-22-3p mmu-miR-24-3p mmu-miR-3064-5p mmu-miR-3082-5p mmu-miR-3085-3p mmu-miR-3090-3p mmu-miR-3106-5p mmu-miR-3471 mmu-miR-3961 mmu-miR-466l-3p mmu-miR-5113 mmu-miR-5135 mmu-miR-546 mmu-miR-590-3p mmu-miR-669n mmu-miR-682 mmu-miR-758-3p mmu-miR-763 mmu-miR-804

microRNA set: Tmem88b
